Curated Gene Ontology annotations of one organism
Evidence codes: EXP inferred from experiment; IDA direct assay; IEP expression pattern; IMP mutant phenotype; IPI physical interaction; ISS sequence or structural similarity

glycerol metabolic process (biological process, GO:0006071)
- glpK (Glycerol kinase): involved in, ISS

negative regulation of DNA-templated transcription (biological process, GO:0045892)
- fur (Ferric uptake regulation protein): involved in, EXP PMID:23716618; involved in, IEP PMID:22696215; involved in, IEP PMID:23560801

nor-spermidine biosynthetic process (biological process, GO:0045312)
- nspC (Carboxynorspermidine/carboxyspermidine decarboxylase): involved in, IDA PMID:19196710

spermidine biosynthetic process (biological process, GO:0008295)
- nspC: involved in, IDA PMID:19196710

symbiont-mediated cytolysis of host cell (biological process, GO:0001897)
- vllY (Hemolysin VllY): involved in, IDA in interaction with taxon 9606 PMID:16394536

vibriobactin metabolic process (biological process, GO:0019536)
- vuuB (Ferric vulnibactin reductase VuuB): involved in, ISS

23S rRNA pseudouridine(1911/1915/1917) synthase activity (molecular function, GO:0160140)
- rluD (Ribosomal large subunit pseudouridine synthase D): enables, ISS

23S rRNA pseudouridine(746) synthase activity (molecular function, GO:0160142)
- rluA (Dual-specificity RNA pseudouridine synthase RluA): enables, ISS

DNA-binding transcription activator activity (molecular function, GO:0001216)
- fur: enables, IPI with RefSeq:NC_004459.3 PMID:17237166; enables, IMP PMID:17237166

DNA-binding transcription repressor activity (molecular function, GO:0001217)
- fur: enables, IPI with RefSeq:NC_014966.1 PMID:22696215; enables, IPI with RefSeq:NC_014966.1 PMID:23560801; enables, IPI with RefSeq:NC_014965.1 PMID:23716618

aspartic-type endopeptidase activity (molecular function, GO:0004190)
- vvpD (Prepilin leader peptidase/N-methyltransferase): enables, ISS

carboxy-lyase activity (molecular function, GO:0016831)
- nspC: enables, IDA PMID:19196710

carboxylesterase activity (molecular function, GO:0106435)
- frsA (Esterase FrsA): enables, EXP PMID:30951551

ferric-chelate reductase (NADH) activity (molecular function, GO:0140618)
- vuuB: enables, ISS

glucose-6-phosphate isomerase activity (molecular function, GO:0004347)
- pgi (Glucose-6-phosphate isomerase): enables, IDA PMID:15262231

glycerol kinase activity (molecular function, GO:0004370)
- glpK: enables, ISS

identical protein binding (molecular function, GO:0042802)
- VV1_0512 (HTH arsR-type domain-containing protein): enables, IPI with UniProtKB:A0A3Q0L222 PMID:20178784; enables, IPI with UniProtKB:A0A3Q0L222 PMID:22020641

protein homodimerization activity (molecular function, GO:0042803)
- nspC: enables, ISS
- hemF (Oxygen-dependent coproporphyrinogen-III oxidase): enables, ISS

pyridoxal phosphate binding (molecular function, GO:0030170)
- nspC: enables, ISS

ribonucleoside triphosphate phosphatase activity (molecular function, GO:0017111)
- VV1_0488 (Inosine/xanthosine triphosphatase): enables, ISS

sequence-specific DNA binding (molecular function, GO:0043565)
- fur: enables, IPI with RefSeq:NC_014966.1 PMID:22297218

tRNA pseudouridine(32) synthase activity (molecular function, GO:0160151)
- rluA: enables, ISS

transaldolase activity (molecular function, GO:0004801)
- tal (Transaldolase): enables, ISS

transcription cis-regulatory region binding (molecular function, GO:0000976)
- fur: enables, IPI with RefSeq:NC_004459.3 PMID:17237166; enables, IPI with RefSeq:NC_014966.1 PMID:22696215; enables, IPI with RefSeq:NC_014966.1 PMID:23560801

cytoplasm (cellular component, GO:0005737)
- rluD: located in, ISS
- vuuB: located in, ISS
- sdhE (FAD assembly factor SdhE): located in, ISS

plasma membrane (cellular component, GO:0005886)
- vvpD: located in, ISS
- malG (Maltose/maltodextrin transport system permease protein MalG): located in, ISS
- malF (Maltose/maltodextrin transport system permease protein MalF): located in, ISS

protein-DNA complex (cellular component, GO:0032993)
- fur: part of, IPI with RefSeq:NC_004459.3 PMID:17237166; part of, IPI with RefSeq:NC_014966.1 PMID:22297218; part of, IPI with RefSeq:NC_014966.1 PMID:22696215

Organism: Vibrio vulnificus CMCP6
